# MP:0012114 absent inner cell mass proliferation

Organism: Mus musculus
Source: Enrichr library MGI Mammalian Phenotype 2017
Set type: genes associated with a phenotype

Genes (40):
- Cops2 (COP9 signalosome subunit 2)
- Thap11 (THAP domain containing 11)
- Cdc45 (cell division cycle 45)
- Ptpmt1 (protein tyrosine phosphatase, mitochondrial 1)
- Kat8 (K(lysine) acetyltransferase 8)
- Cdc73 (cell division cycle 73, Paf1/RNA polymerase II complex component)
- Sbds (SBDS ribosome maturation factor)
- Mad2l1 (MAD2 mitotic arrest deficient-like 1)
- Pelo (pelota mRNA surveillance and ribosome rescue factor)
- Gadd45gip1 (growth arrest and DNA-damage-inducible, gamma interacting protein 1)
- Nbn (nibrin)
- Tardbp (TAR DNA binding protein)
- Dab2 (disabled 2, mitogen-responsive phosphoprotein)
- Ncapg2 (non-SMC condensin II complex, subunit G2)
- Terf1 (telomeric repeat binding factor 1)
- Prpf19 (pre-mRNA processing factor 19)
- Hspa5 (heat shock protein family A (Hsp70) member 5)
- Txn1 (thioredoxin 1)
- Chek1 (checkpoint kinase 1)
- Chordc1 (cysteine and histidine rich domain containing 1)
- Rad51 (RAD51 recombinase)
- Taf10 (TATA-box binding protein associated factor 10)
- Cops5 (COP9 signalosome subunit 5)
- Serpinb5 (serine (or cysteine) peptidase inhibitor, clade B, member 5)
- Smarca5 (SNF2 related chromatin remodeling ATPase 5)
- Prmt5 (protein arginine N-methyltransferase 5)
- Gins1 (GINS complex subunit 1)
- Tsg101 (tumor susceptibility gene 101)
- Mtor (mechanistic target of rapamycin kinase)
- Grb2 (growth factor receptor bound protein 2)
- Zfp830 (zinc finger protein 830)
- Ezh2 (enhancer of zeste 2 polycomb repressive complex 2 subunit)
- Smarcb1 (SWI/SNF related BAF chromatin remodeling complex subunit B1)
- Max (Max protein)
- Zfp24 (zinc finger protein 24)
- Lin9 (lin-9 DREAM MuvB core complex component)
- Psmd4 (proteasome (prosome, macropain) 26S subunit, non-ATPase, 4)
- Ahctf1 (AT hook containing transcription factor 1)
- Pold1 (polymerase (DNA directed), delta 1, catalytic subunit)
- Mcm4 (minichromosome maintenance complex component 4)
